Organism: Homo sapiens
Source: ChEA3 tissue library, endocrine glands
Content: genes co-expressed with the factor in samples of this tissue

Co-expressed genes (300):
FEM1B, ANKRD61, MSL2, PRDX3P4, RP11-709A23.2, HMGB3P9, THAP12P7, RP11-349G13.1, RP11-47G11.2, RNF148, RP11-956A19.1, ALG3P1, RP11-411G7.2, RP11-227D13.2, PHF5AP1, CTD-2381F24.1, AC060834.2, RPL34P21, RTP3, CTD-2561J22.3, RAB5CP1, DPRXP5, ABCB11, RP11-934B9.3, MAGEE2,
TRIM53AP, ZSCAN5C, DBX1, TBC1D3P4, EXOC5P1, FDPSP2, PRMT3, RP11-231C18.3, LHFPL7, DDX10P2, SCT, RP11-65B7.2, RP11-529F4.1, FAM120A2P, CCDC190, RP11-700P18.2, DENND1B, RPL23A, RPS3P7, RP11-568G11.4, PTP4A2P2, RP11-155G14.5, LLNLF-173C4.1, GS1-165B14.2, CEP120,
ZBTB44, PKD1L1, RP11-395P16.1, SLC66A1LP, PABPC1P1, RP11-119F19.4, RP1-315G1.1, AC005822.1, SUCLG2P2, RP11-212P7.1, CLECL1, TCHH, KB-1592A4.16, KLRC4, MANEA, MEMO1P1, RAD51L3-RFFL, POM121L6P, RPS10P3, SLC25A24, HMGB1P37, CEP170P1, TUBBP2, NXPH3, FZD4,
GPRASP3P1, DND1, ZXDA, RP1-203P18.1, ADCY1, TSSK3, RP11-290H9.2, GDPD4, AC006026.1, ATP11C, KLF13, GPR68, UBE4B, TMEM65, GDI2P2, ZNRF2, LPGAT1, RBMX, MTNAP1, NOP56, PPP1R16B, TAS2R64P, PPP1R14D, RP5-875O13.6, TBC1D16,
ZNF177, IQCF3, RNF216, AL513122.1, PALM2AKAP2, CEP72, ANKRD27, CRTC3, AC009065.1, PDGFRL, TM2D1, DNAJC14, RP4-669L17.8, A1CF, GFPT1, LARP1B, KRT8P39, RPL13, NNT, EIF4G2, AGAP1, DNAJC13, STAM2, ACE2, SLC38A6,
APPL1, SEL1L, ZNF792, GEMIN4, SNX13, FBXL4, ZHX3, BLTP2, SNTB2, TRDMT1, SNX18P14, TBX1, MFHAS1, ESYT2, CCNL1, SYNE3, TRPS1, TCAF1P1, AC005943.2, CYP2D6, SOS2, CDK13, USO1, RP11-397E7.4, SKIC3,
TCFL5, AC027612.4, SNX14, NEBL, CNOT1, ACER1, BTBD7, INVS, SRGAP2D, RELN, TGFBRAP1, CLOCK, ZNF106, EDEM3, CDC42BPB, COPA, ZCCHC24, UBE3A, NCKAP1, AC019097.7, ANKIB1, ANAPC1, RPL17, ZNF638, RANBP2,
WAPL, ZMYM1, TRAPPC10, AC078899.1, RP11-1275J23.3, ZBTB18, RP11-371A22.1, RP11-244H3.4, HECTD1, TMEM121, PCDHB19P, MED13L, EXOC8, PAFAH1B1, FHIP2A, RP11-454F8.2, BMP2KL, SHOC2, PRORP, NTN1, RP11-119F7.3, CHST4, KLF11, TOP2B, IPO7,
KRT8P46, DIS3, RP11-701H24.9, JAK2, ABHD13, POLR2B, COPB1, UBA2, PIGHP1, HPS3, BIRC6, AKT3, SYS1-DBNDD2, ACAP2, ALKBH5, NEURL1B, EPHB4, ZZZ3, SH3D19, SYNCRIP, SOCS7, GOLGA3, H4C2, RABGGTB, MBOAT1,
XPO1, STT3B, CCNY, XXBAC-BPG32J3.22, ATP8B2, ZYG11B, RHOT1, EXOC4, PRKD3, PPM1A, KCNAB1, RP11-367E12.4, RLIMP1, ASPH, KLHL9, OR2A4, SLC30A9, PPP4R3B, CC2D1B, CASZ1, ATE1, ECPAS, RASA1, CPSF2, LRP5,
UPRT, USP24, CAPN7, PDXK, CAND1, CTD-2207O23.12, PSMD5, FBXW2, PURB, GPR180, ARHGAP35, FER, USP9X, NR3C1, ENOX2, NBN, SPCS3, MIB1, MAP3K2, COX18, ZNF132, CELSR1, ATR, STK24, SLC30A6,
ZNF730, AP5B1, RP11-288C17.1, NACC2, ELK4, SYNDIG1, SUZ12, CBFA2T3, SLC39A9, SPECC1L, RAB3D, RGPD8, OPA1, DGCR8, TNPO1, RAP2A, PIGK, AC022182.2, DENND11, AZIN1, LAMC1, TMLHE, EFCC1, C14orf132, MAB21L2

Transcription factor: ZBTB41 (zinc finger and BTB domain containing 41)
